microRNA set: blood vessel endothelial cell migration (GO:0043534)
Species: Mus musculus
Database: miEAA, GO Annotations indirect mature

microRNAs (27):
- mmu-miR-1197-3p
- mmu-miR-124-3p
- mmu-miR-140-5p
- mmu-miR-149-5p
- mmu-miR-150-5p
- mmu-miR-15a-5p
- mmu-miR-17-5p
- mmu-miR-181a-5p
- mmu-miR-1903
- mmu-miR-19b-3p
- mmu-miR-200a-3p
- mmu-miR-207
- mmu-miR-210-3p
- mmu-miR-223-3p
- mmu-miR-24-3p
- mmu-miR-26a-5p
- mmu-miR-27b-3p
- mmu-miR-3093-5p
- mmu-miR-30e-5p
- mmu-miR-329-3p
- mmu-miR-340-5p
- mmu-miR-34b-5p
- mmu-miR-362-3p
- mmu-miR-362-5p
- mmu-miR-541-5p
- mmu-miR-654-3p
- mmu-miR-9-5p
